Set: migrational
Species: Homo sapiens
Database: Harmonizome dataset GeneRIF Biological Term Annotations
Set type: biological term
Association: gene-biological term associations from literature-supported statements describing functions of genes
Measurement: association by literature curation

Genes (8):
MMP9 IL13 CXCL12 IL27 IL4 PTK2 KIAA0319 SAA1
